Gene set: PMC4243378-13059 2014 494 MOESM1 ESM.xlsx-S1 6 Gene Sets CIITA BIs-Monocytes IFN CIITA Not RFX5 RFX5
Species: Homo sapiens
Database: Enrichr library Rummagene transcription factors
Study: PMC4243378
Set type: gene sets mined from supplementary tables of open-access papers
Resource: https://rummagene.com/

Genes (200):
DMXL2, ALOX5, CCDC9B, TINF2, TOMM40L, SPG11, MPDU1, SRSF5, ENTPD1, EEF1A1, HEXIM1, BRD2, MGAT1, RGS5, MEMO1, PLEKHO1, USO1, CLEC10A, TAGAP, TRA2B, EIF1, ZC3H4, PCGF1, ZBTB4, BSCL2,
MANF, TSPOAP1, IRF7, DPAGT1, ZMPSTE24, ZFAND5, FTH1, ACTR2, SRSF7, TRIM38, KLF6, LY9, PLEK, CD274, ALOX5AP, CCDC174, ANKRD22, SGK1, TRMO, SP1, YES1, TYROBP, MACC1, HLA-DQA2, DDAH2,
H3-5, RAPGEF2, UQCR10, ZNF267, GBP2, H3-3A, G3BP2, GLUL, PPP1R10, SRSF3, CDKN1A, SLC25A47, CCL2, GBP3, RPS27, RSRP1, RHBDF2, ST3GAL1, UBP1, ROCK1, ERLIN2, ADCY7, KLHDC7B, NABP1, PCYT1A,
KLF7, ACTB, KRTCAP2, TXNIP, IL15, CTSB, CIRBP, AHR, H2BC5, ETV6, TMEM259, SEC23IP, PYHIN1, CD81, STAT1, CDC5L, CCL8, MS4A7, TPM3, TM6SF1, DENND4B, NSRP1, TYMP, SCAF11, APOL2,
ASGR2, DYNC2I2, SCO2, USP42, CTBS, HLA-DQB2, RNF181, GBP5, TMBIM4, HLA-DQA1, SLC39A13, RPL28, SLC2A6, CD86, SLC25A19, ATP6V1C1, IFI30, MEPCE, IFNGR1, NCKAP1L, MS4A14, LYZ, LRCH3, RNF135, KHDC4,
CCDC57, JUN, PTK6, CD68, ARF6, TMSB4X, PRMT2, ETF1, SLC43A2, SOCS1, SYNGR2, LCP2, FOXN2, SAT1, CMKLR1, CCR1, EIF4A1, STK40, SIRPG, CCNL1, USP15, CYB5D2, BCL6, EEF1A1P5, NDUFAF3,
CAP1, RHOQ, CTSZ, NFKBIA, DUSP6, NEK9, CEBPB, SCAF1, ZEB2, ZFP36L1, SETDB2, H1-2, IRF1, MNDA, NAGK, FGL2, HLA-DQB1, HNRNPH3, MAFB, SRRM1, TSSC4, GBP1, FTL, MED28, SIRPB1,
LAP3, IRF2, DENND4A, KDM4A, SLAMF7, TNRC6B, RPL12, B2M, FOS, IRF2BP2, RXRB, TIPARP, DUSP28, RNF149, NOP53, CALHM6, APOL1, JUNB, CD7, NUDT15, NDUFA6, FIZ1, RAB10, ARPC1B, TNF
